STON1 (Homo sapiens): relations recorded in MSigDB transcription factor motif sets

STON1 has its expression controlled by CBFA2T2; CBFA2T3; RUNX1.